ZNF772 (zinc finger protein 772)
Homo sapiens, ChEA3 tissue library, cervix

Content: genes co-expressed with the factor in samples of this tissue

Co-expressed genes (300):
BMP2K, RAB18, LIG4, FRMD3, NIPAL1, MOB1A, CNTNAP3B, MTMR6, ELAVL2, KLHL8, WDR20, FHOD3, ZNF415, DCUN1D1, ZNF518B, ZNF542P, ELK3, TBX18, UBASH3B, SH3YL1, RALB, FLI1, ABHD13, ALDH1A3, B3GNT5,
ZNF625-ZNF20, CASP3, ARL4C, PRKAG2, XDH, PLPPR5, CTCFL, CCND2, FOXD1, PTHLH, LY75, BCAP29, INPP4B, GALNT3, DNAJB14, DUSP6, CXorf49, CXorf49B, AKT3, ZNF878, SELENOT, CDH1, BTBD10, FAM3C, LRRC8C,
BEX1, RPL7AP28, HSD17B3, ZNF658, PTBP3, EMB, FLRT2, SMOC2, DCBLD2, MAP9, CREB1, MBOAT2, RPSAP52, ZNF525, UBE2D3, ZNF354C, STEAP1B, CDH3, CNTN1, ZFP36L1, ADGRF4, WIF1, MAGEE1, ZDHHC20, MTSS1,
RNF2, SERPINA5, RP11-402P6.12, LAMC2, STEAP1, COL22A1, RSPO4, KATNAL1, VSTM2L, RBM46, MATN3, EVA1A, CRNKL1, BNC1, AP3S1, ZBED2, ACTR3, RPS26P4, MMP1, FGF5, GJB6, RP11-478C6.6, FBXL21P, PPP1R14C, CDHR1,
ZNF732, IRF6, FLRT3, ERVMER34-1, GRIP1, BNIP3P17, MCC, TFPI2, RAB38, STK4, ZNF730, S100A14, CYGB, ZNF702P, TRNP1, ITGB6, GABRA5, ANKRD20A10P, C18orf54, HMGB1, GJB2, PCNPP3, QKI, PCDHAC1, ZNF709,
CDC50B, LAMA3, ZNF260, KRAS, C14orf39, RABL3, ARB2BP, EFNB2, APCDD1L, C1orf116, ASIC2, QRFPR, HAS2, HTR7, CAMK2N1, MOB3B, KCNQ5, KDF1, ZNF654, BMAL2, OR2W3, CHMP2B, SYPL1, SPCS3, FGFBP1,
ARL6, CLCA3P, TGFA, VPS4B, HMGA2, PNLIPRP3, TEX30, GPAT2, TBC1D23, SQOR, BEX2, DCK, CYP24A1, KRT6A, ELOVL4, AC087762.1, PTPRZ1, EDARADD, NEDD1, NETO1, GPR87, WDR7, ARHGAP29, CDC42, MAL2,
CTSV, FAM3C2P, RP11-761N21.2, CXCL1, GJB5, THBD, GNPNAT1, CYP2J2, CPNE4, RIPPLY2, ABTB3, RBM11, SNX6, CDK15, RAG1, SLC26A7, AD000091.3, CGB8, GYG1P1, CALM2, CSNK1A1, SH3BGRL2, BLCAP, S100A2, ITGA6,
CALM1, ARPC2, SLC2A9, RAP1GDS1, STAM2, AFAP1L2, VEGFC, ZNF256, ARSI, BCRP4, SERPINB7, SORCS3, SDR42E1, RAB27B, NAA20, TMCC3, EIF5A2, RASA2, RGS17, BMS1P10, STX6, PSPC1P2, CYP4F11, ESX1, AREG,
OCLN, OSBPL11, ZNF879, SGMS2, ANAPC13, BNIP3P4, HOXA1, PPP4R4, PFN2, HMGN2P31, AC006116.27, RGS20, MAJIN, KRT19P1, TSPAN16, MANEA, CNTNAP3P2, SLITRK6, NUP54, CAV2, STEAP2, HYCC1, C3orf38, MRPL30P1, EHHADH,
EMP1, ETS1, FPGT, COL17A1, TMEM125, NRCAM, PAFAH1B2, OVOL2, TP63, RNF152, ZNF560, SLFN13, ZNF625, ZNF28, INSYN2B, ENPP5, PTPN20, HSPE1P3, GSTCD, AC079776.4, RP11-420K14.3, PRNP, GYG1P3, HTR1B, NTAQ1,
PPP2R5E, UBA6, RAB22A, BMS1P13, CGB7, ALCAM, DEF6, TNFRSF6B, F3, NET1, CLOCK, ZNF845, ZNF658B, ANXA8, PALM2AKAP2, KLF7, ARL6IP6, FRMD4A, NKX2-4, IGF2BP2, CDS1, MRGPRX3, MYH16, COMMD2, RAP2B
